ZBTB24 (zinc finger and BTB domain containing 24)
Homo sapiens, GTRD 20.06

Method: at least one ChIP-seq meta-cluster of the factor in the promoter, -1000 to +100 bp from the transcription start site

Bound genes (2224):
AADAT AASDH ABCA15P ABCA9-AS1 ABCC12 ABHD10 ABHD13 ABHD4 ABRACL ABRAXAS2 AC004771.4 AC006960.3 AC008572.1 AC008655.2 AC009093.4 AC009309.1 AC009486.1 AC010205.1 AC010336.3 AC010654.1 AC010967.2 AC011374.1 AC012313.9 AC013480.1 AC015795.1
AC015819.2 AC017083.1 AC020910.5 AC022296.4 AC023194.3 AC025048.1 AC026458.2 AC027031.2 AC027307.1 AC068672.3 AC068831.6 AC069213.1 AC073316.1 AC087289.5 AC090607.5 AC090826.2 AC090844.2 AC091820.2 AC092171.4 AC092590.1 AC096708.2 AC097372.2 AC099398.1 AC100793.2 AC103952.1
AC107294.3 AC108868.2 AC114488.3 AC116021.1 AC120024.1 AC124861.1 AC126696.1 AC126773.6 AC127522.1 AC137579.2 AC144450.1 AC144836.1 AC254633.1 ACAA2 ACAD8 ACBD5 ACBD7 ACO2 ACOT7 ACOX2 ACP1 ACP3 ACSS2 ACTL6B ACTMAP
ACTR1A ACTR5 ACTR6 AD000671.3 ADAM22 ADAM28 ADAMTSL5 ADAP2 ADGRB3 ADGRF1 ADGRG1 ADORA2A ADRA1A ADRM1 ADSS2 AHCYL2 AHSA1 AIDA AK4 AKAP1 AKAP3 AKIRIN2 AKR1C3 AKR1D1 AL034428.1
AL034548.1 AL035701.1 AL050343.2 AL121759.1 AL121970.1 AL121985.1 AL138831.1 AL139384.2 AL139807.1 AL161640.1 AL161756.1 AL355376.1 AL355482.1 AL356488.2 AL357514.1 AL358472.4 AL359397.1 AL360182.2 AL391069.3 AL391645.1 AL445647.1 AL512488.1 AL513320.1 AL583722.1 AL590705.1
AL591503.1 AL596094.1 AL627230.4 AL645939.4 ALDH1A3-AS1 ALDH3B2 ALG14 ALOX15P2 ALOXE3 ALPK2 AMBRA1 AMIGO2 AMOT ANK3 ANKHD1 ANKRD26 ANKRD29 ANKRD49 ANKS3 ANKZF1 ANO10 ANTXR2 ANXA2R ANXA2R-AS1 AP003068.1
AP1S1 AP3B2 AP4B1 APBA3 APEH APH1A APOBEC3B APOBEC3C APOBEC3D APTX AQP3 AQP7 ARAP1 AREL1 ARG2 ARHGAP1 ARHGAP24 ARHGAP32 ARHGAP40 ARHGDIB ARHGEF17 ARHGEF39 ARID5B ARL1 ARL11
ARL13B ARL5AP3 ARL6 ARMC1 ARMH1 ARNT ARRDC4 ARTN ASAH1 ASAP1 ASGR1 ASH2L ASPH ASPHD1 ASPHD2 ASS1P1 ASTE1 ATAD1 ATAD2 ATAD3A ATF6 ATF7IP2 ATG2A ATG9A ATL1
ATP10D ATP1A3 ATP1B3 ATP2B4 ATP5F1C ATP5IF1 ATP5ME ATP5PBP2 ATP5PD ATP6V0CP3 ATP6V1B2 ATP8B3 ATRAID ATXN2 ATXN7 AXIN2 AZIN1 B2M B4GALNT3 B9D2 BACH2 BANF1 BANP BARHL1 BASP1
BBIP1 BBS2 BBS4 BCL11B BCL2L13 BCL2L15 BCO2 BCRP2 BDH1 BEST3 BFSP1 BICD2 BIN3 BISPR BLOC1S2 BLTP3B BLTP3B-DT BLVRA BMPR1A BMS1 BNIP2 BNIP3L BPNT2 BRD8 BRD9P1
BRI3 BRI3BP BRINP3 BROX BSN-DT BST2 BSX BTAF1 BTBD19 BTBD9 BTF3L4 BTN2A2 BUB1B BUD23 BX284668.6 C12orf76 C15orf61 C16orf95-DT C19orf81 C1GALT1 C1orf174 C1RL C1RL-AS1 C21orf91 C4orf33
C5AR1 C6 C6orf47 C6orf62 CA11 CA13 CACNB3 CALD1 CAMK4 CAMKMT CAPG CAPN15 CAPS2 CARD14 CARD19 CARD8 CARF CARMIL2 CARS2 CASC11 CASP9 CAST CBLB CBX1 CC2D2B
CCDC126 CCDC148 CCDC149 CCDC163 CCDC167 CCDC171 CCDC174 CCDC191 CCDC32 CCDC68 CCDC69 CCDC7 CCDC71L CCDC77 CCDC82 CCDC92B CCDC93 CCNC CCND3 CCR3 CCT3 CCT4 CCT6P1 CD2AP CDC123
CDC16 CDC37 CDC40 CDCA7 CDH17 CDH23 CDHR2 CDK12 CDK5RAP1 CDK5RAP2 CDKL1 CDKL3 CDKN2A CEACAM19 CELF4 CENPB CENPO CENPS CEP104 CEP128 CEP162 CEP170 CEP192 CEP250 CEP350
CEP41 CEP57L1 CEP95 CETN3-AS1 CFAP100 CFAP20 CFAP20DC-AS1 CFAP53P1 CFAP57 CFAP73 CFL1 CFL1P1 CGGBP1 CHCHD2 CHCHD5 CHCHD7 CHD8 CHM CHMP3 CHMP4C CHMP7 CHP1 CHPF CHPT1 CHRNA1
CHRNA6 CIDECP1 CISD3 CIT CKS1B CLDN1 CLDN12 CLDN3 CLDN6 CLEC2B CLECL1P CLGN CLIC4 CLIP4 CLN3 CLOCK CLPTM1 CLPX CLTCL1 CMBL CMC1 CMTR1 CNGB1 CNKSR3 CNOT10
CNOT6 CNOT9 CNPY2 CNPY3 CNPY4 CNTRL COASY COG1 COG2 COIL COL3A1 COL4A2-AS1 COL9A3 COMMD1 COPB1 COQ2 COQ9 CORO1C COX6B1 COX6C COX7CP3 CPE CPEB4 CPED1 CPNE8
CPOX CPS1 CPSF6 CPVL CREB3L2 CREB3L4 CREBZF CREG1 CREM CRIP2 CRTC3-AS1 CRYBB2P1 CRYZ CSF1R CSGALNACT1 CSNK1E CSNK1G2 CT69 CTB-30L5.1 CTNNB1 CTNNBIP1 CTNND1 CTSB CUEDC1 CUL3
CUL4A CWC22 CYB561D1 CYB561D2 CYB5D1 CYB5R4 CYP1A1 CYP27A1 CYP4B1 CYTH1 CZIB DAB2IP DAD1 DAND5 DARS1-AS1 DAXX DBR1 DBT DCAF11 DCAF8 DCDC1 DCLK2 DCLRE1B DCST2 DCTN5
DCTPP1 DDAH1 DDAH2 DDB2 DDX17 DDX19A DDX19A-DT DDX5 DDX60L DEAF1 DENND10 DENND6A DENND6A-DT DES DEXI DFFB DGCR2 DGKA DGLUCY DHX15 DHX33 DHX8 DIABLO DIRC3 DLEU2
DLL4 DMD DMKN DMTF1 DMTF1-AS1 DNAAF2 DNAAF3 DNAAF8 DNAH2 DNAJB14 DNAJB4 DNAJC1 DNAJC28 DNAJC8 DNAJC9-AS1 DNAL1 DNER DOK1 DPEP1 DPEP2 DPH3 DPH6 DPH6-DT DPP3 DPY19L2P1
DPYS DRC10 DRC12 DRC7 DRC8 DSN1 DSP DSP-AS1 DTNB DTWD1 DUS2 DUS3L DUSP19 DUSP3 DUT DXO DYNC2I1 DYNLL1 DYNLT2B DYNLT4 DYRK2 EBF2 EBNA1BP2 ECT2 EDEM2
EDN1 EEF1AKMT3 EEF2KMT EFCAB11 EFHB EGLN2 EID2B EIF1AD EIF2AK4 EIF2D EIF4G1 EIPR1 ELMO2 ELOVL6 EMC2 EML2 EML3 EMP3 ENDOG ENGASE ENO4 ENPP4 ENSG00000004866 ENSG00000124224 ENSG00000132204
ENSG00000141979 ENSG00000144785 ENSG00000151067 ENSG00000162840 ENSG00000164393 ENSG00000166272 ENSG00000167459 ENSG00000168852 ENSG00000186184 ENSG00000188223 ENSG00000196301 ENSG00000198948 ENSG00000203363 ENSG00000205622 ENSG00000205794 ENSG00000211829 ENSG00000213204 ENSG00000213310 ENSG00000213355 ENSG00000214433 ENSG00000215007 ENSG00000215154 ENSG00000215478 ENSG00000215878 ENSG00000216775
ENSG00000216811 ENSG00000216859 ENSG00000217801 ENSG00000218048 ENSG00000218180 ENSG00000223734 ENSG00000223813 ENSG00000224366 ENSG00000224465 ENSG00000224467 ENSG00000224616 ENSG00000225506 ENSG00000225511 ENSG00000225880 ENSG00000225914 ENSG00000226212 ENSG00000226756 ENSG00000226912 ENSG00000227078 ENSG00000227179 ENSG00000227514 ENSG00000227834 ENSG00000228265 ENSG00000228293 ENSG00000228432
ENSG00000228459 ENSG00000228667 ENSG00000228848 ENSG00000228928 ENSG00000229143 ENSG00000229291 ENSG00000229626 ENSG00000229666 ENSG00000229830 ENSG00000230091 ENSG00000230570 ENSG00000231304 ENSG00000232756 ENSG00000233664 ENSG00000233871 ENSG00000233975 ENSG00000234107 ENSG00000234494 ENSG00000234509 ENSG00000234761 ENSG00000234997 ENSG00000235042 ENSG00000235083 ENSG00000235497 ENSG00000235790
ENSG00000236514 ENSG00000237879 ENSG00000239332 ENSG00000239828 ENSG00000239967 ENSG00000240513 ENSG00000242242 ENSG00000242911 ENSG00000243300 ENSG00000245281 ENSG00000245322 ENSG00000245330 ENSG00000245552 ENSG00000245750 ENSG00000245958 ENSG00000246898 ENSG00000248652 ENSG00000249049 ENSG00000249846 ENSG00000250195 ENSG00000250938 ENSG00000250971 ENSG00000251182 ENSG00000251438 ENSG00000252139
ENSG00000253111 ENSG00000253173 ENSG00000253227 ENSG00000253496 ENSG00000253553 ENSG00000253582 ENSG00000253677 ENSG00000253771 ENSG00000253865 ENSG00000253917 ENSG00000254212 ENSG00000254271 ENSG00000254333 ENSG00000254483 ENSG00000254699 ENSG00000255396 ENSG00000255439 ENSG00000255517 ENSG00000255790 ENSG00000256035 ENSG00000256083 ENSG00000256128 ENSG00000257129 ENSG00000257488 ENSG00000257622
ENSG00000257718 ENSG00000257994 ENSG00000258082 ENSG00000258568 ENSG00000258623 ENSG00000258658 ENSG00000258790 ENSG00000258851 ENSG00000258955 ENSG00000258999 ENSG00000259053 ENSG00000259288 ENSG00000259354 ENSG00000259522 ENSG00000260352 ENSG00000260404 ENSG00000260650 ENSG00000260927 ENSG00000261459 ENSG00000261832 ENSG00000262099 ENSG00000262294 ENSG00000263809 ENSG00000263917 ENSG00000264538
ENSG00000265257 ENSG00000265888 ENSG00000266575 ENSG00000266904 ENSG00000267001 ENSG00000267036 ENSG00000267140 ENSG00000267228 ENSG00000267322 ENSG00000267334 ENSG00000267446 ENSG00000267530 ENSG00000267594 ENSG00000267737 ENSG00000267750 ENSG00000268061 ENSG00000268790 ENSG00000268870 ENSG00000269082 ENSG00000269921 ENSG00000270299 ENSG00000270761 ENSG00000270866 ENSG00000270966 ENSG00000272086
ENSG00000272104 ENSG00000272162 ENSG00000272282 ENSG00000272645 ENSG00000273249 ENSG00000273297 ENSG00000273596 ENSG00000273812 ENSG00000274173 ENSG00000274259 ENSG00000274874 ENSG00000276302 ENSG00000276678 ENSG00000276805 ENSG00000277324 ENSG00000277427 ENSG00000278382 ENSG00000279306 ENSG00000280277 ENSG00000280530 ENTPD1-AS1 ENTREP2 ENY2 EP300-AS1 EPB41L1
EPB41L2 EPB41L4B EPC1 EPHX1 EPHX2 EPM2A EPRS1 EPS8L2 EPSTI1 ERBB3 ERCC4 ERCC5 ERP29 ERP44 ERVK3-1 ESF1 ESR2 ESRRA ESS2 EVI5 EXD1 EXOC3L1 EYA3 F11 F2
F5 FAABTP FAAP20 FAM110C FAM111B FAM133B FAM133GP FAM13A FAM13B FAM167A FAM20B FAM227B FAM228B FAM230I FAM3C FAM41C FAM86C2P FAM86DP FAM86EP FAM86GP FAM86HP FANCA FANCD2 FAP FAS
FASTKD1 FASTKD2 FASTKD5 FBRS FBXL12 FBXL15 FBXL18 FBXO3 FCF1 FCSK FDPS FES FGGY FH FHIP1B FIRRM FIS1 FKBP15 FLAD1 FLNC-AS1 FMO4 FOXN3 FOXRED1 FRAS1 FRMD6
FRRS1 FRS2 FST FSTL3 FXYD3 FZD1 FZD2 FZD9 G3BP2 GAB1 GABARAPL1 GALE GANC GAREM2 GBA1 GBA1LP GBA2 GBP5 GCA GCLM GDI2 GDPGP1 GEM GEMIN8 GEN1
GFAP GFI1B GGA2 GGCX GHRLOS GIHCG GIN1 GINM1 GIRGL GK2 GLI1 GLIDR GLIS2 GLO1 GLRA1 GLS GLT8D1 GLT8D2 GM2A GMEB1 GMFB GMFG GMPR2 GNA13 GNAI2
GNL1 GNMT GOLGA3 GOLGA7B GOLGA7B-DT GOLGA8A GOLM1 GOT1 GOT1-DT GOT2 GPAT3 GPATCH2 GPBP1L1 GPNMB GPR158 GPR19 GPR6 GPRC5B GRAMD2B GRB7 GRM1 GRPEL2 GSDMC GSPT1 GSTO2
GTF2A2 GTF2H4 GTF2IP12 GTF3A GTF3C3 GTPBP3 GUCY1B2 H1-10 H2AC13 H2BC13 H4C2 H4C3 H4C5 HABP4 HAPLN1 HAS2-AS1 HAVCR1 HCFC2 HCG15 HDAC6 HDAC9 HEATR1 HEBP2 HELQ HERC1
HHATL HHIP HIBADH HIGD2B HIPK3 HJV HLA-DPB1 HLA-DRB1 HLX HMCES HMCN1 HMGB2 HMGN5 HMOX2 HNRNPLL HOXB7 HPD HRH1 HRH3 HS3ST5 HSF2BP HSPA12A HSPBAP1 HSPBP1 HSPD1
HSPE1 HSPE1-MOB4 HSPH1 HTR1A HTR5A HYLS1 ICA1L ICAM3 ID2-AS1 ID3 IDH3A IDH3B IER3IP1 IFIH1 IFNAR1 IFT140 IFT172 IFT27 IFT70A IGFBP3 IGHV1-14 IGLV1-51 IGSF11 IL15 IL20
IL20RA IL31RA IL4R IL6 IMMT IMPA1 IMPDH1 ING1 INKA2 INKA2-AS1 INO80 INO80B INO80B-WBP1 INO80C INSR INTS5 INTU INVS IPO11 IPO4 IQCF6 ISCU ISLR ISY1 ISY1-RAB43
ITGAL ITIH4 ITPR1 ITPRIP IWS1 JADE1 KALRN KAZALD1 KBTBD3 KBTBD6 KBTBD6-DT KCNAB1-AS1 KCNB1 KCNC3 KCNH6 KCNK1 KCNK10 KCNT1 KCTD16 KCTD2 KCTD20 KCTD21 KCTD3 KDM5A KDM5D
KGD4 KIAA0319 KIAA0586 KIAA0753 KIAA0930 KIAA1191P1 KIF13B KIF16B KIF18B KIF20A KIF3C KIFC3 KLF5 KLHDC10 KLHL20 KLHL24 KLK10 KLRG1 KMO KMT2B KPNA4 KPTN KRT7 KRT80 KRTCAP2
L3MBTL3 LAMA3 LAMB3 LANCL1 LAP3 LAPTM4A LARP1BP2 LCORL LDB2 LEMD2 LHFPL5 LHX2 LIG4 LIMD1 LIN37 LIN7B LINC00240 LINC00339 LINC00460 LINC00552 LINC00609 LINC00687 LINC00910 LINC01038 LINC01109
LINC01128 LINC01134 LINC01359 LINC01494 LINC01504 LINC01508 LINC01549 LINC01586 LINC01609 LINC01623 LINC01671 LINC01890 LINC01923 LINC02018 LINC02028 LINC02108 LINC02128 LINC02236 LINC02299 LINC02331 LINC02343 LINC02454 LINC02552 LINC02641 LINC02709
LINC02722 LINC02733 LINC02789 LINC02846 LINC02889 LINC03235 LIPH LMAN2L LMCD1 LMNA LMNTD1 LNX2 LOC100420386 LOC101927608 LOC101928450 LOC101929488 LOC102723305 LOC102724768 LOC105274304 LOC105374041 LOC105375924 LOC105377366 LOC107984643 LOC107985020 LOC122526780
LOC124900291 LOC124900430 LOC124901619 LOC124901990 LOC124903413 LOC124903667 LOC124904795 LOC127814295 LOXL3 LPIN3 LRAT LRFN2 LRIG1 LRIG2 LRIG2-DT LRRC23 LRRC24 LRRC41 LRRC46 LRRC57 LRRC8B LRRC8C-DT LRRK1 LRRTM4 LSM14A
LSM5 LSM6 LTV1 LYG2 LYLDT1 LYNX1 LYPD5 LYPLA2 M1AP M6PR MACC1 MACROH2A2 MAD2L1 MAGI3 MAIP1 MAL2 MAN2B1 MANEAL MAP1S MAP3K5 MAP3K9 MAP3K9-DT MAP4 MAP4K1 MAP4K5
MAPDA MAPK8IP1 MAPK8IP2 MARCHF4 MAST4 MAT2A MAU2 MBIP MCAT MCC MCCC2 MCFD2 MCTP2 MCUR1 MDH1B MEAF6 MECOM MED26 MED28 MED28-DT MEF2C MEG3 METTL14 METTL14-DT METTL15
METTL18 METTL3 MEX3A MGAT5B MGST3 MIAT MID1 MIEF2 MIMS2 MINDY2 MINDY2-DT MIR1289-1 MIR2113HG MIR30A MIR3135A MIR3198-1 MIR3659HG MIR3667HG MIR4258 MIR4311 MIR4466 MIR4500HG MIR548AL MIR549A MIR5680
MIR5787 MIR6068 MIR6076 MIR7-3 MIR7-3HG MIR7977 MIR9-3HG MIS12 MKRN1 MKRN3 MKS1 MLEC MLKL MLLT6 MLST8 MMACHC MMD MOB1A MOCS1 MON1A MPI MPP2 MPV17 MRC2 MRE11
MRFAP1L1 MRFAP1L2 MRO MRPL1 MRPL10 MRPL11 MRPL13 MRPL16 MRPL19 MRPL3 MRPL30 MRPL34 MRPL4 MRPL51 MRPL54 MRPL55 MRPS12 MRPS18C MRPS27 MRPS30 MRPS30-DT MRPS33 MRPS9 MSANTD3 MSH5
MSH5-SAPCD1 MSL2 MSMO1 MSX2 MTBP MTDH MTERF1 MTFP1 MTFR1 MTHFD2 MTMR9LP MTND5P30 MTPN MTR MTRES1 MTRF1 MUS81 MUSK MVB12A MX1 MYC MYEOV MYH10 MYO18A MYO1A
MYO3B-AS1 MYO5B MYOF MYPN MYRFL N4BP2L2 NAA15 NAA38 NAALAD2 NAALADL2 NAMPT NAMPT-AS1 NANP NAPA NARS2 NASP NBPF11 NBPF3 NCALD NCAPD2 NCEH1 NCKAP1 NCLN NCOA4 NCOA7
NDC80 NDUFA10 NDUFA12 NDUFA8 NDUFAF1 NDUFAF6 NDUFB9 NDUFC1 NDUFV2 NECTIN1 NECTIN3 NEDD8 NEDD8-MDP1 NEK11 NEK5 NELFB NEUROD4 NFATC4 NFIB NFKBIZ NINJ1 NIPA2 NIPSNAP1 NKAIN1 NKAPP1
NKPD1 NME1 NME1-NME2 NMNAT3 NMRAL1 NMRK1 NMT2 NOLC1 NOS2P4 NOX5 NPDC1 NPEPPS NPLOC4 NPM3 NPPB NPRL2 NR1H2 NR2C2AP NR3C1 NR4A2 NRG2 NRP1 NRSN2 NRSN2-AS1 NSG2
NSMAF NSMCE2 NT5C2 NT5DC3 NTPCR NTSR1 NUB1 NUCB1 NUCKS1 NUDCD1 NUDT14 NUDT5 NUDT7 NUDT8 NUDT9 NUF2 NUP35 NXPE1 NYAP2 OAF OAS3 OASL2P OCRL ODAD1 OGDH
OGDHL OLFML2B OPRD1 OR6C71P OR9R1P ORMDL3 OSBP2 OSBPL11 OSBPL6 OSGEPL1 OSTC OTUB2 OXNAD1 OXR1 P2RX6 PAFAH2 PAK4 PALB2 PALMD PALS2 PAQR4 PATZ1 PCGF3 PCID2 PCLAF
PCM1 PCOTH PCSK5 PDE4B PDE4C PDGFRA PDIA6 PDK2 PDLIM1 PDP2 PEBP1 PEF1 PELATON PELP1 PEX1 PEX12 PFAS PFDN5 PFKFB3 PFKFB3-AS1 PFKP PGAM1P5 PGBD5 PGM2 PGM2L1
PHF5A PHKA1 PHLPP1 PHRF1 PI4KB PIGN PIK3CA PIK3R3 PINK1 PIP5K1A PIP5KL1 PIWIL2 PJA2 PKD1L3 PKNOX1 PKP3 PKP4 PLA2G12A PLA2G4A PLAC9P1 PLAG1 PLAT PLBD1 PLEKHB1 PLEKHG3
PLEKHM3 PLK4 PLPP3 PLRG1 PNKP PNPO POC1A POLDIP3 POLE3 POLE4P1 POLL POLQ POLR1H POLR1HASP POLR2I POU3F1 PPA1 PPFIA3 PPHLN1 PPIG PPIP5K2 PPM1B PPM1L PPM1N PPP1R11
PPP1R12B PPP1R1B PPP1R3D PPP1R9A PPP3R1 PRDM1 PRDX2 PRECSIT PREPL PRICKLE1 PRIM2 PRKCH PRKCI PRKN PRKX PRMT3 PRMT9 PROM2 PRORP PRPF18 PRPSAP1 PRR15 PRR3 PRSS12 PRSS16
PRSS3 PRSS35 PRSS48 PRUNE2 PRXL2B PSD PSD4 PSENEN PSKH2 PSMA3 PSMB1 PSMC1 PSMD11 PSMD8 PSPC1 PTCH1 PTPRN PTPRN2 PTRH2 PTRHD1 PWWP3A PXK PXT1 PYGL PYM1
QTRT1 QTRT2 R3HCC1 RAB17 RAB17-DT RAB18 RAB27A RAB33B RAB3B RAB3GAP2 RAB7A RAB8B RABAC1 RABGAP1L RABGAP1L-DT RABGGTB RACK1 RAD51C RAD9A RAET1E RAET1K RAET1L RAI14 RALY RANGRF
RAP1A RAP1GAP2 RAP2B RAPGEF5 RASAL2 RASAL2-AS1 RASGEF1C RASSF3 RASSF3-AS1 RBBP5 RBCK1 RBIS RBM22 RBM28 RBM43 RBM48 RBMS2 RBSN RCAN1 RCHY1 RDH10 RDX RENBP RERE RESF1
RET RGMB RGMB-AS1 RGP1 RGS20 RGS5 RGS9 RGSL1 RHBDF2 RIC8B RIMS1 RIMS3 RIOK2 RIOK3 RMC1 RN7SKP114 RN7SKP134 RN7SKP92 RN7SL564P RNA5SP360 RNA5SP60 RNASEH2C RNF103 RNF103-CHMP3 RNF144B
RNF169 RNF170 RNF187 RNF43 RNFT2 RNGTT RNU1-70P RNU1-8P RNU12 RNU2-37P RNU2-63P RNU4-15P RNU6-153P RNU6-454P RNU6-616P RNU6-826P RNU7-27P ROBO3 ROM1 RP9P RPA2 RPAP2 RPH3A RPL26 RPL26L1
RPL26L1-AS1 RPL29 RPL32 RPL32P3 RPL34 RPL34-DT RPL7 RPLP0P12 RPS10 RPS10-NUDT3 RPS12 RPS20P29 RPS27 RPS29 RPS6KA5 RPS6KB1 RPS6P8 RRP1B RSL24D1 RSU1 RTTN RUNDC3A RUVBL1-AS1 RUVBL2 RXFP4
RYR2 S100A1 S100A13 SAFB SAFB2 SAMD12 SAMD4A SAR1A SARS2 SART3 SATB2 SBF2-AS1 SCAMP5 SCARNA17 SCARNA2 SCG2 SCG3 SCGB2A1 SCN2A SCN4B SCNN1A SCNN1D SCOC SCP2 SCRT1
SCYL3 SDAD1P1 SDC1 SDCCAG8 SDHAF3 SDR16C5 SEC14L5 SEC22B SEC61A1 SEM1 SEMA3B SEMA3E SEPTIN7P13 SEPTIN7P9 SERPINE1 SERTAD3 SERTAD3-AS1 SESN1 SESN3 SETD9 SETMAR SEZ6 SEZ6L2 SF3B1 SF3B6
SGF29 SGK2 SGO1 SH2D6 SH3BGRL SH3BGRL2 SH3BP2 SH3GLB1 SH3RF2 SH3YL1 SHANK2 SHC1 SHLD3 SHOC2 SIAE SIDT1 SIGIRR SIK2 SIN3A SIN3B SIRT1 SKAP2 SKIC8 SKOR1-AS1 SLC10A4
SLC16A1 SLC16A14 SLC18B1 SLC1A1 SLC22A15 SLC22A4 SLC25A1 SLC25A21-AS1 SLC25A46 SLC26A6 SLC27A1 SLC27A3 SLC27A5 SLC29A1 SLC31A1 SLC33A1 SLC35B1 SLC35B4 SLC35F2 SLC35G2 SLC36A4 SLC38A11 SLC38A6 SLC39A1 SLC39A3
SLC41A2 SLC43A2 SLC46A1 SLC49A4 SLC4A4 SLC4A5 SLC4A8 SLC51A SLC5A4-AS1 SLC5A6 SLC7A7 SLC8A2 SLC9A1 SLC9A8 SLEAR SMAD4 SMAGP SMARCA2 SMARCAD1 SMARCAD1-DT SMARCAL1 SMC2 SMC6 SMG1 SMG1P1
SMG6 SMG8 SMIM30 SMIM7 SMTN SNAI2 SNAP25-AS1 SNHG15 SNHG21 SNORD13 SNORD95 SNRK SNRNP27 SNRPA SNRPB SNRPB2 SNRPC SNX12 SNX16 SNX18 SNX2 SNX22 SNX25 SNX27 SOCS2
SOD1 SP140L SPA17 SPAG4 SPAG7 SPATA4 SPATS2 SPATS2L SPCS1 SPEG SPHK1 SPIN1 SPIN3 SPIRE2 SPMAP2L SPNS3 SPOCK3 SPOP SPP1 SPRED2 SPRING1 SPRY1 SRD5A3 SRPRA SRR
SRRM3 SRSF6 SRSF9 SSH1 ST13 ST20 ST20-MTHFS ST3GAL6 ST7-OT4 STAP2 STARD10 STAT4 STAT5B STMN3 STMP1 STPG1 STX11 STX18 STX18-AS1 STX5 STX5-DT STXBP3 STXBP5-AS1 SUFU SUGP1
SUGT1P3 SUGT1P4-STRA6LP SUGT1P4-STRA6LP-CCDC180 SULF1 SUPT16H SUSD1 SVOP SYK SYN1 SYNE1 SYNJ1 SYNPO2 SYP SYT11 SYT5 TAF6 TAF8 TALDO1 TANK TAPT1 TAPT1-AS1 TARS2 TASP1 TATDN1 TBC1D12
TBC1D19 TBC1D22B TBCB TBP TBX18 TCAF1 TCAM1P TCTN2 TDP1 TDRD3 TEFM TENT5A TEP1 TESK1 TEX14 TFB1M TFG TGIF1 TGOLN2 THADA THAP1 THAP2 THAP6 THAP7 THAP7-AS1
THEM4 THOC5 THYN1 TIMM13 TIMM17A TIMM9 TINF2 TLCD4 TLCD4-RWDD3 TLE2 TLK1 TLL1 TLN2 TM7SF2 TMCC2 TMEM102 TMEM106B TMEM127 TMEM131L TMEM134 TMEM143 TMEM147 TMEM147-AS1 TMEM14A TMEM14B
TMEM14C TMEM181 TMEM184A TMEM184B TMEM185B TMEM192 TMEM198 TMEM209 TMEM216 TMEM217 TMEM232 TMEM245 TMEM254 TMEM38B TMEM41A TMEM44 TMEM52 TMEM62 TMEM63C TMEM69 TMEM87A TMOD2 TMPRSS11E TMPRSS4 TNC
TNFRSF10A TNFRSF10A-DT TNFRSF12A TNKS2-DT TOB1 TOB1-AS1 TOMM20L TP53BP1 TPCN1 TPH2 TPK1 TPM4 TPRG1L TPRKB TRAF7 TRAK1 TRANK1 TRAPPC13 TRAPPC9 TRAV35 TRAV9-2 TRBV13 TRBV4-2 TRBV5-5 TRG-AS1
TRGV2 TRGV7 TRGV8 TRIB1 TRIDDENT TRIM23 TRIM26 TRIM4 TRIM44 TRIM46 TRIM47 TRIM55 TRIM9 TRIML2 TRIP4 TRMT1 TRMT5 TRMT61B TRPM6 TRPV2 TRUB1 TSACC TSC22D1 TSHZ1 TSLIG3B
TSN TSPAN10 TSPAN3 TSPAN31 TTC21B TTC23 TTF1 TTI2 TTK TTLL7 TUBA1A TUBA1C TUBA3FP TUBD1 TVP23B TXLNGY TXNDC12 TXNDC17 TXNRD1 TYW2 TYW3 TYW5 U2AF1L4 UACA UBA5
UBAP2 UBE2B UBE2V1P4 UBIAD1 UBOX5 UBQLN2 UBXN1 UBXN8 UGGT1 UNC13A UNC13D UPF2 UPP1 UQCC6 UQCRH USF3 USO1 USP35 USP38 USP40 USP43 USP46 USP48 USP54 VAMP7
VARS1 VARS2 VAV3 VCPKMT VDAC1 VGF VHL VIM VIM-AS1 VIPAS39 VKORC1 VPS11 VPS33B VPS33B-DT VPS41 VPS54 VSIG10 VTN VTRNA1-1 VWC2L WASF1 WASF2 WASF3 WASHC3 WASHC5
WDR11 WDR11-DT WDR36 WDR38 WDR5 WDR62 WIZ XDH XKR4-AS1 XKRX XPNPEP3 XPR1 YARS1 YBX1P7 YBX3 YIF1A YKT6 YTHDF3 YY1 Y_RNA Z93241.1 Z97205.1 ZBBX ZBED3 ZBED3-AS1
ZBP1 ZBTB1 ZBTB24 ZBTB26 ZBTB32 ZBTB9 ZC2HC1C ZC3H4 ZC3H7A ZCRB1 ZER1 ZFAND1 ZFAND6 ZFC3H1 ZFHX4 ZFP62 ZFPM2 ZFYVE19 ZHX1 ZHX1-C8orf76 ZMYND11 ZNF100 ZNF112 ZNF169 ZNF175
ZNF181 ZNF189 ZNF226 ZNF232 ZNF248 ZNF264 ZNF273 ZNF283 ZNF302 ZNF320 ZNF33A ZNF33B ZNF383 ZNF408 ZNF440 ZNF443 ZNF451 ZNF490 ZNF516-DT ZNF521 ZNF56P ZNF574 ZNF579 ZNF600 ZNF613
ZNF616 ZNF646 ZNF654 ZNF668 ZNF695 ZNF702P ZNF706 ZNF747 ZNF747-DT ZNF76 ZNF767P ZNF771 ZNF775 ZNF787 ZNF79 ZNF792 ZNF800 ZNRF2 ZSCAN2 ZSCAN20 ZSCAN26 ZSWIM1 ZXDA ZXDC
